Organism: Candida tropicalis MYA-3404
Source: Gene Ontology annotations
Aspect: biological process
Evidence codes: IEA electronic annotation

Genes annotated directly: acts upstream of or within, IEA (4):
CTRG_03955, MEP1, MEP2, NPR1

GO term: ammonium transmembrane transport
The process in which ammonium is transported across a membrane. Ammonium is the cation NH4+.
Identifier: GO:0072488
Synonyms: ammonium membrane transport
Parent terms: is a transmembrane transport; is a nitrogen compound transport
